Disease: hereditary spastic paraplegia 12
Species: Danio rerio
Database: Alliance of Genome Resources disease annotations
Description: A hereditary spastic paraplegia that has material basis in mutation in the RTN2 gene on chromosome 19q13.
Identifier: DOID:0110765
Synonyms: autosomal dominant spastic paraplegia 12; autosomal dominant spastic paraplegia type 12; RTN2-RELATED CONDITION; SPG12
Parent terms: is a autosomal dominant disease; is a hereditary spastic paraplegia
Evidence codes: IEA electronic annotation

Associated genes (6):
- rtn1a (reticulon 1a): implicated via orthology, IEA based on Rtnl1 (Dme)
- rtn2a (reticulon 2a): implicated via orthology, IEA based on RTN2 (Hsa)
- rtn2b (reticulon 2b): implicated via orthology, IEA based on RTN2 (Hsa)
- rtn3 (reticulon 3): implicated via orthology, IEA based on Rtnl1 (Dme)
- rtn4a (reticulon 4a): implicated via orthology, IEA based on Rtnl1 (Dme)
- rtn4b (reticulon 4b): implicated via orthology, IEA based on Rtnl1 (Dme)
